Bernard Soulier syndrome
Homo sapiens, Human Protein Atlas

Genes (3):
- GP1BA (glycoprotein Ib platelet subunit alpha)
- GP1BB (glycoprotein Ib platelet subunit beta)
- GP9 (glycoprotein IX platelet)
